Phenotype: rhombomere 2
Species: Danio rerio
Database: ZFIN single-gene phenotypes, by affected structure or process
Description: Hindbrain segment or neuromere posterior to rhombomere 1.
Identifier: ZFA:0000822
Synonyms: r2
Parent terms: is a rhombomere
Child terms with annotated genes: RoL2 (3)
Aspect: zebrafish anatomy

Genes whose perturbation gives this phenotype (9):
- her8a (hairy-related 8a): (neuron mislocalised) WT + MO3-her8a + MO4-her8a + MO5-her8a ZDB-PUB-110602-11
- hoxb1b (homeobox B1b): (migratory cranial neural crest spatial pattern) hoxb1b<ua1006/ua1006> ZDB-PUB-180303-2; (morphology) hoxb1b<ua1006/ua1006> ZDB-PUB-180303-2; (migratory cranial neural crest fused with rhombomere 4 migratory cranial neural crest) hoxb1b<ua1006/ua1006> ZDB-PUB-180303-2; 3 more
- hoxb1a (homeobox B1a): (mislocalised) hoxb1a<um191/um191> ZDB-PUB-180628-1
- wwtr1 (WW domain containing transcription regulator 1): (posterior margin absent) WT + MO1-wwtr1 ZDB-PUB-190911-8
- gbx2 (gastrulation brain homeobox 2): (apoptotic) WT + MO1-gbx2 ZDB-PUB-110317-13
- ppp1r12a (protein phosphatase 1, regulatory subunit 12A): (posterior margin increased distribution) WT + CRISPR1-ppp1r12a ZDB-PUB-190911-8; (posterior margin increased distribution) WT + MO2-ppp1r12a ZDB-PUB-190911-8
- hes3 (hes family bHLH transcription factor 3): (neuron mislocalised) WT + MO1-her3 ZDB-PUB-110602-11
- epha4a (eph receptor A4a): (posterior margin decreased distribution) epha4a<fci5/fci5> ZDB-PUB-190911-8; (posterior margin decreased distribution) epha4a<fci8/fci8> ZDB-PUB-190911-8; (posterior margin decreased distribution) epha4a<fci6/fci6> ZDB-PUB-190911-8; 5 more
- efnb3b (ephrin B3b): (posterior margin absent) efnb3b<fci9/fci9> ZDB-PUB-190911-8; (posterior margin decreased distribution) efnb3b<fci9/fci9> ZDB-PUB-190911-8

Further genes annotated to more specific terms (3):
- dcc (DCC netrin 1 receptor)
- notch1a (notch receptor 1a)
- pbx4 (pre-B-cell leukemia transcription factor 4)
